Axenfeld-Rieger syndrome
Saccharomyces cerevisiae S288C, Alliance of Genome Resources disease annotations

An eye disease characterized by anterior segment ocular dysgenesis in addition to systemic abnormalities such as dental, cardiac, craniofacial, and abdominal wall defects.

Identifier: DOID:14686
Synonyms: Axenfeld anomaly; Axenfeld-Rieger anomaly; Axenfeld-Rieger anomaly with or without cardiac defects and/or sensorineural hearing loss; Axenfeld syndrome; iridogoniodysgenesis with somatic anomalies; RGS - Rieger syndrome
Parent terms: is a autosomal dominant disease; is a syndrome; is a Eye Abnormalities
Child terms with annotated genes: Axenfeld-Rieger syndrome type 3 (1)
Evidence codes: IEA electronic annotation

Associated genes (1):
- FKH1 (forkhead family transcription factor FKH1): implicated via orthology, IEA based on FOXC1 (Hsa)
